Relations of Homo sapiens MEGF8 in MSigDB transcription factor motif sets, through Pathway Commons

MEGF8 has its expression controlled by GABPB1; MYOD1; PAX2; PAX4; REPIN1; TCF3; ZEB1; ZIC2; ZIC3.